Transcription factor: ASH1L (ASH1 like histone lysine methyltransferase)
Species: Homo sapiens
Database: ChEA3 tissue library, prostate
Content: genes co-expressed with the factor in samples of this tissue

Co-expressed genes (300):
MACF1, VPS13D, MDM4, RC3H1, MYO9A, KMT2A, SMG1, MRTFB, AGO3, TUT4, NHLRC2, PBX1, SBF2, RP11-274B21.1, RNF169, NBPF9, RALGAPA1, BLTP1, HERC1, SMG1P1, NOTCH2NLA, FBXL20, TET2, PATJ, POGZ,
SMG1P3, PPP1R12B, ZNF407, CHD9, CEP350, PCF11, ALMS1, DIP2C-AS1, NPIPB4, VPS13C, REV3L, NBPF19, ZBTB37, KANSL1, ZBED6, MBD5, ATAD2B, UBN2, RABGAP1L, SMAD2, TNRC6B, CHD2, SLF2, CFLAR, DNHD1,
ZNF37BP, MGA, USP34, BPTF, FRMD4A, AKAP13, ARID1B, PHC3, ZNF483, GPATCH2L, CPLANE1, PLEKHA5, RORA, N4BP2L2, INO80D, INSYN2A, POU5F2, TSSC2, ATM, KMT2C, MED13L, USF3, C2CD3, ARHGAP12, CSPG4P12,
FARP1, LRCH3, MYSM1, ATF7IP, ESRRG, GOLGA2P5, HOOK3, SPDYE16, SPEN, TET1, MON2, CACNB2, SHPRH, BMS1P1, ARL17B, ABCA5, CATSPER2, EPC1, SYNE2, UBR4, ZNF333, CLMN, HELB, LRP6, ZNF493,
TP53BP1, ATXN2, TVP23C, POU2F1, LPP, SETBP1, BAZ2B, UBAP1L, USP6NL, KIAA0825, ZFP14, NFAT5, FNBP4, MPV17L, GABPB2, NBEA, SIK2, AFF1, NKTR, ASPA, AF111168.1, ELK4, TNRC6A, BIRC6, AC004813.1,
CDKL5, CREBBP, ARID5B, GOLGB1, ERC1, ZNF609, NPHP3, SFT2D2, ZNF141, MPDZ, HELZ, KIAA1217, OLA1P3, AC073333.1, ZNF814, NEDD4, ZNF445, HERC2P9, MTMR10, SETD2, RAB3IP, AHNAK, CLEC16A, MAML2, ATXN3,
LRRC37A3, SECISBP2, ZNF280D, STARD9, PFN1P2, ZNF33A, ATXN7, DRC8, NRIP2, ZNF37A, SYT2, AL136097.1, RGPD5, CEP112, ENOSF1, ANKRD36, ZBTB20, HIPK3, ACOT11, INTS6, NT5DC3, PARP8, FMN1, WDFY3, NOPCHAP1,
ZNF841, ATG2B, TBCK, TACC2, MAPKAPK5, HECTD4, NOTCH2, RUFY2, PRDM2, ZNF431, UTRN, ZNF506, RSKR, BRAF, SORBS1, SLFN12L, REL, NHSL2, VTI1A, PTCHD1, RP11-188C12.2, ALG11, MTR, CENPC, RPAP2,
ARIH1, ABI2, ZNF621, RP11-453N18.1, ZNF891, LONRF2, UTY, VPS53, CRYBG3, RP11-347C12.1, TRIM33, ZNF611, CTD-2245F17.3, PIEZO2, BBIP1, CARINH, RP11-9J18.1, ZNF224, GK5, CFAP70, YLPM1, TRIM66, ZBTB25, AC109486.1, SZT2,
ABCA6, ZNF292, CCDC125, CCDC30, RIC3, CA5B, TBC1D12, MLLT10, GOLGA8N, CTD-2554C21.2, FAM241A, CHP2, RNF213, ZNF587B, C12orf76, CREBRF, EXOSC6, TEX9, NUTM2B, GSDMB, SPATA6L, AC009060.1, TTC17, TIGD1, PCSK7,
DDX17, CCSER1, PHF21A, SSBP2, SYT15, AC092881.1, NRDE2, ZKSCAN8, SMG1P7, ODF2L, ZNF470, EP400P1, ZNF264, NPAP1, B4GALNT2, RUFY3, TCF7L2, RP11-437B10.1, ERVW-1, RP11-124L9.2, DPY19L3, RP11-15J10.8, GSG1, ZNF587, GARRE1,
CARD8, KRABD5, CGNL1, PCDHGA8, NFIA, ATXN1, ALPK1, KATNAL2, ZNF562, EP300, KLF8, KIAA1328, ZNF233, CC2D2A, NUTM2D, PEAK1, AKR1B15, LRCH1, ZNF417, SPG11, ARID1A, SHANK2, LRRTM2, DMTF1, TAB3
